PMC6157291-12864 2018 5027 MOESM8 ESM.xls-MM-HS-05200-HS-GeneName B MAP3K14
Homo sapiens, Enrichr library Rummagene kinases

Study: PMC6157291
Set type: gene sets mined from supplementary tables of open-access papers
Resource: https://rummagene.com/

Genes (14):
- TP53 (tumor protein p53)
- BCR (BCR activator of RhoGEF and GTPase)
- GSTP1 (glutathione S-transferase pi 1)
- AR (androgen receptor)
- HDAC2 (histone deacetylase 2)
- SMAD2 (SMAD family member 2)
- SUFU (SUFU negative regulator of hedgehog signaling)
- PRKCG (protein kinase C gamma)
- EP300 (EP300 lysine acetyltransferase)
- NFKBIA (NFKB inhibitor alpha)
- GSK3B (glycogen synthase kinase 3 beta)
- PIK3CG (phosphatidylinositol-4,5-bisphosphate 3-kinase catalytic subunit gamma)
- CDKN1A (cyclin dependent kinase inhibitor 1A)
- FN1 (fibronectin 1)
